Organism: Homo sapiens
Source: miEAA, miRPathDB GO Molecular function mature

microRNAs (2):
hsa-miR-4755-5p, hsa-miR-5006-3p

microRNA set: G protein-coupled acetylcholine receptor activity
